Compound: LORATADINE
Species: Homo sapiens
Database: Probes & Drugs

Targets (46):
- ABCB1 (ATP binding cassette subfamily B member 1): cellular pActivity 4.94
- ABCB11 (ATP binding cassette subfamily B member 11): cellular pActivity 4.92
- ADORA3 (adenosine A3 receptor): biochemical pActivity 5.09
- ADRB3 (adrenoceptor beta 3): biochemical pActivity 5.07
- ALOX15 (arachidonate 15-lipoxygenase): biochemical pActivity 4.6
- BLM (BLM RecQ like helicase): biochemical pActivity 4.55
- CACNA1C (calcium voltage-gated channel subunit alpha1 C): cellular pActivity 4.94
- CACNA1D (calcium voltage-gated channel subunit alpha1 D): cellular pActivity 4.94
- CACNA1F (calcium voltage-gated channel subunit alpha1 F): cellular pActivity 4.94
- CACNA1S (calcium voltage-gated channel subunit alpha1 S): cellular pActivity 4.94
- CHRM1 (cholinergic receptor muscarinic 1): biochemical pActivity 5.3
- CHRM2 (cholinergic receptor muscarinic 2): biochemical pActivity 5.09
- CHRM3 (cholinergic receptor muscarinic 3): biochemical pActivity 4.72
- CYP2C19 (cytochrome P450 family 2 subfamily C member 19): biochemical pActivity 5.22; cellular pActivity 7.8
- CYP2C8 (cytochrome P450 family 2 subfamily C member 8): biochemical pActivity 5.53
- CYP2C9 (cytochrome P450 family 2 subfamily C member 9): biochemical pActivity 4.8
- CYP2D6 (cytochrome P450 family 2 subfamily D member 6 (gene/pseudogene)): biochemical pActivity 4.5
- CYP3A4 (cytochrome P450 family 3 subfamily A member 4): biochemical pActivity 5.2
- GMNN (geminin DNA replication inhibitor): biochemical pActivity 4.5
- HIF1A (hypoxia inducible factor 1 subunit alpha): biochemical pActivity 4.8
- HRH1 (histamine receptor H1): antagonist; biochemical pActivity 7.43; cellular pActivity 6.74; drug target
- HRH2 (histamine receptor H2): biochemical pActivity 6.16
- HTR2A (5-hydroxytryptamine receptor 2A): biochemical pActivity 5.23
- HTR2B (5-hydroxytryptamine receptor 2B): biochemical pActivity 5.91; cellular pActivity 6.71
- KCNH2 (potassium voltage-gated channel subfamily H member 2): antagonist; biochemical pActivity 6.76; cellular pActivity 5.63
- KCNK9 (potassium two pore domain channel subfamily K member 9): cellular pActivity 4.2
- KMT2A (lysine methyltransferase 2A): biochemical pActivity 4.95
- LMNA (lamin A/C): biochemical pActivity 4.72
- MAPK1 (mitogen-activated protein kinase 1): biochemical pActivity 4.7
- MAPT (microtubule associated protein tau): biochemical pActivity 4.6
- MEN1 (menin 1): biochemical pActivity 4.95
- MTOR (mechanistic target of rapamycin kinase): cellular pActivity 4.63
- NPSR1 (neuropeptide S receptor 1): biochemical pActivity 5.1
- NR1H4 (nuclear receptor subfamily 1 group H member 4): biochemical pActivity 5.51
- NR1I2 (nuclear receptor subfamily 1 group I member 2): biochemical pActivity 5.0; cellular pActivity 5.0
- OPRK1 (opioid receptor kappa 1): biochemical pActivity 6.02
- OPRM1 (opioid receptor mu 1): biochemical pActivity 5.09
- PMP22 (peripheral myelin protein 22): biochemical pActivity 4.37
- RORC (RAR related orphan receptor C): biochemical pActivity 4.45
- SLC6A15 (solute carrier family 6 member 15): inhibitor; biochemical pActivity 5.4; cellular pActivity 5.4
- SLC6A3 (solute carrier family 6 member 3): biochemical pActivity 5.18
- TBXA2R (thromboxane A2 receptor): biochemical pActivity 4.74
- THPO (thrombopoietin): biochemical pActivity 4.7
- TP53 (tumor protein p53): biochemical pActivity 4.55
- TRPV2 (transient receptor potential cation channel subfamily V member 2): inhibitor; biochemical pActivity 5.52
- TSHR (thyroid stimulating hormone receptor): biochemical pActivity 4.55
